Chromosomal Instability
Homo sapiens, DisGeNET, all sources

UMLS: C1257806
Class: Cell or Molecular Dysfunction

Score 0.3 or more (8):
- KIF11 (kinesin family member 11)
- PPP2R2A (protein phosphatase 2 regulatory subunit Balpha)
- PPP2R5C (protein phosphatase 2 regulatory subunit B'gamma)
- PPP2R5E (protein phosphatase 2 regulatory subunit B'epsilon)
- RPS3 (ribosomal protein S3)
- AURKA (aurora kinase A)
- CKAP5 (cytoskeleton associated protein 5)
- LXN (latexin)
